Organism: Mus musculus
Source: miEAA, NPInter mature

microRNAs (15):
mmu-miR-126a-5p, mmu-miR-185-5p, mmu-miR-1943-5p, mmu-miR-1953, mmu-miR-1968-5p, mmu-miR-1970, mmu-miR-200a-3p, mmu-miR-340-3p, mmu-miR-3473a, mmu-miR-423-3p, mmu-miR-592-5p, mmu-miR-599, mmu-miR-669d-5p, mmu-miR-881-3p, mmu-miR-882

microRNA set: Prkar1a
